Organism: Homo sapiens
Source: miEAA, miRTarBase mature

microRNAs (1):
- hsa-miR-15b-5p

microRNA set: TCAF2
